TRP63 18441228 ChIP-ChIP KERATINOCYTES Mouse
Mus musculus, Enrichr library ChEA 2022

Study: PMID:18441228
Set type: target genes near binding peaks of a transcription factor in ChIP experiments
Resource: https://maayanlab.cloud/chea3/

Genes (99):
Abhd4, Alcam, Arhgap24, Artn, Ass1, Atp7a, Aurkb, B3gnt6, Btbd3, Casp6, Cdc23, Cdc42ep3, Cenpa, Cks1b, Cldn1, Cnot4, Cpeb2, Cst6, Ctsb, Cyp1b1, Dcxr, Dsc2, Dusp10, Echs1, Edn1,
Efhd1, Efnb2, Ehf, Elf3, Elovl4, Emp2, Eppk1, Evl, Fos, Fosl1, Foxm1, Gabrp, Gadd45a, Gsta2, Helb, Hes1, Hmox1, Hsd17b4, Hspb8, Il1rn, Jun, Elk3, Kif23, Lif, Lmo1,
Lpin2, Mdm2, Mgst2, Myo6, Ndrg1, Nedd9, Ogt, Pard6g, Parva, Pdk1, Perp, Phlda1, Plaur, Plek2, Ppif, Prkg1, Prnd, Prom1, Prss22, Ptges, Pttg1, Pmp22, Rhob, Ripk4, Rrm2,
Runx2, Scel, Scmh1, Serpinb11, Slc2a9, Smad7, Smo, Stx3, Sulf2, Tcf19, Timp3, Tk1, Tmem19, Tnfrsf18, Tnnt2, Tpx2, Trim16, Ugcg, Usp2, Vcam1, Vim, Vsnl1, Wnt10a, Wsb1
